myo-inositol import across plasma membrane
Nakaseomyces glabratus CBS 138, Gene Ontology annotations

The directed movement of myo-inositol from outside of a cell, across the plasma membrane and into the cytosol.

Identifier: GO:1904679
Synonyms: myo-inositol import into cell
Parent terms: is a polyol transmembrane transport; is a myo-inositol transport; is a import across plasma membrane
Aspect: biological process
Evidence codes: IEA electronic annotation

Genes annotated directly (1):
- CAGL0I07447g: acts upstream of or within, IEA
